Gene signatures from one study
Organism: Mus musculus
Source: MSigDB 2026.2.Mm, chemical and genetic perturbations
Publication: Mody M et al., PMID 11438693

We have analyzed the developmental molecular programs of the mouse hippocampus, a cortical structure critical for learning and memory, by means of large-scale DNA microarray techniques. Of 11,000 genes and expressed sequence tags examined, 1,926 showed dynamic changes during hippocampal development from embryonic day 16 to postnatal day 30. Gene-cluster analysis was used to group these genes into 16 distinct clusters with striking patterns that appear to correlate with major developmental hallmarks and cellular events. These include genes involved in neuronal proliferation, differentiation, and synapse formation. A complete list of the transcriptional changes has been compiled into a comprehensive gene profile database (http://BrainGenomics.Princeton.edu), which should prove valuable in advancing our understanding of the molecular and genetic programs underlying both the development and the functions of the mammalian brain.

MODY_HIPPOCAMPUS_NEONATAL
Genes highly expressed in the neonatal hippocampus (clusters 4 and 8). Source: Table 2S.
33 genes: Cct7, Tuba1a, Vars1, Mmp14, Cct5, Nrp1, St8sia2, Chl1, Lpl, Usp22, Fasn, Tuba1b, L1cam, Tubb2b, Ube2e3, Ncam1, Myef2, Fdps, Tbca, Cct4, Fabp7, Tubb5, Tnc, Cct8, Sqle, Actg1, Fn1, Actg2, Col4a1, Tars1, Fabp5, Cdh2, Tuba3a

MODY_HIPPOCAMPUS_POSTNATAL
Genes up-regulated in hyppocampus at late postnatal stages (clusters 11 and 15). Source: Table 3S.
55 genes: Aip, Aldoa, Apbb1, Arhgef25, Atp2a2, Atp6ap1, Atp6v1b2, Atp6v1c1, Atp6v1e1, Bdnf, Bin1, Cck, Cltb, Cox8a, Cx3cl1, Dgkz, Eef1a2, Egr1, Eno2, Fbxw7, Gk, Gpd1, Gria1, Gria2, Grina, Hras, Kcnab1, Kcnma1, Ldhb, Mapk3, Mdh1, Napa, Ndufb2, Ndufs2, Nptx1, Nrgn, Ntsr2, Pfkl, Ppp3ca, Prdx6, Ptk2b, Pygm, Rasgrf1, Rhob, Ryr2, Sdha, Sh3gl2, Sirt3, Sox10, Stxbp1, Syt1, Tpi1, Tyro3, Vamp2, Vdac1

MODY_HIPPOCAMPUS_PRENATAL
Genes highly expressed in prenatal hippocampus (cluster 1). Source: Table 1S.
45 genes: Rpl34, Trp53, Top2a, Neurog2, Hnrnpa0, H1f0, Eftud2, Ddx19a, Wbp1, Ccnd2, Pcna, Eef1g, Polr1c, Rpl30, Srsf6, H2ax, Rps18, Lsm4, Rpl32l, Gadd45g, Ube2c, Cdk4, Eif2s2, Btf3, Ccng2, Rps8, Rpl19, Rpl9, Snrpb2, Dapk2, Rpl23a, Rbpj, Eif4a3, Cks2, Nfyb, Ccnb2, Spg7, Myt1, Rpl8, H2az2, H2ac6, Gm10275, Rpl37, Flt3l, Cdk2ap1
